# Bladder cancer

Organism: Homo sapiens
Source: miEAA, miRPathDB KEGG mature

microRNAs (126):
hsa-let-7a-3p hsa-let-7a-5p hsa-let-7b-5p hsa-let-7c-5p hsa-let-7g-5p hsa-let-7i-5p hsa-miR-1-3p hsa-miR-1-5p hsa-miR-101-3p hsa-miR-106a-5p hsa-miR-106b-5p hsa-miR-1199-3p hsa-miR-125a-5p hsa-miR-125b-5p hsa-miR-126-3p hsa-miR-1268a hsa-miR-1268b hsa-miR-130a-3p hsa-miR-130b-3p hsa-miR-132-3p hsa-miR-133a-3p hsa-miR-133a-5p hsa-miR-133b hsa-miR-134-5p hsa-miR-135a-5p
hsa-miR-142-5p hsa-miR-143-3p hsa-miR-145-5p hsa-miR-146a-5p hsa-miR-148a-3p hsa-miR-152-3p hsa-miR-155-3p hsa-miR-155-5p hsa-miR-15b-5p hsa-miR-16-1-3p hsa-miR-16-5p hsa-miR-17-5p hsa-miR-181a-5p hsa-miR-18b-5p hsa-miR-193a-3p hsa-miR-195-5p hsa-miR-198 hsa-miR-199a-3p hsa-miR-199a-5p hsa-miR-19a-3p hsa-miR-200b-3p hsa-miR-200c-3p hsa-miR-200c-5p hsa-miR-202-3p hsa-miR-203a-3p
hsa-miR-203a-5p hsa-miR-204-3p hsa-miR-206 hsa-miR-208a-3p hsa-miR-208b-3p hsa-miR-20a-5p hsa-miR-20b-5p hsa-miR-21-5p hsa-miR-212-3p hsa-miR-214-3p hsa-miR-216b-5p hsa-miR-22-3p hsa-miR-221-3p hsa-miR-223-3p hsa-miR-224-5p hsa-miR-24-3p hsa-miR-25-3p hsa-miR-27a-3p hsa-miR-28-3p hsa-miR-28-5p hsa-miR-2861 hsa-miR-29a-3p hsa-miR-29b-3p hsa-miR-302a-5p hsa-miR-30a-3p
hsa-miR-3157-5p hsa-miR-326 hsa-miR-34a-3p hsa-miR-34a-5p hsa-miR-34b-3p hsa-miR-34c-5p hsa-miR-3609 hsa-miR-365a-3p hsa-miR-376c-3p hsa-miR-378a-3p hsa-miR-425-5p hsa-miR-429 hsa-miR-448 hsa-miR-449a hsa-miR-451a hsa-miR-4643 hsa-miR-4689 hsa-miR-4691-3p hsa-miR-487b-3p hsa-miR-491-5p hsa-miR-492 hsa-miR-494-3p hsa-miR-497-5p hsa-miR-499a-5p hsa-miR-5003-5p
hsa-miR-503-5p hsa-miR-5197-5p hsa-miR-519d-3p hsa-miR-550a-3p hsa-miR-5572 hsa-miR-5590-3p hsa-miR-576-5p hsa-miR-585-3p hsa-miR-590-5p hsa-miR-622 hsa-miR-663a hsa-miR-668-3p hsa-miR-6759-5p hsa-miR-6808-3p hsa-miR-6875-5p hsa-miR-7-1-3p hsa-miR-7-5p hsa-miR-708-5p hsa-miR-7845-5p hsa-miR-875-5p hsa-miR-892b hsa-miR-9-3p hsa-miR-93-5p hsa-miR-944 hsa-miR-95-3p
hsa-miR-98-5p
